Prolonged QTc interval
Homo sapiens, DisGeNET, all sources

UMLS: C1560305
Class: Pathologic Function

Score 0.1 to 0.3 (25):
- ANK2 (ankyrin 2)
- CALM1 (calmodulin 1)
- CALM2 (calmodulin 2)
- CAV1 (caveolin 1)
- CAV3 (caveolin 3)
- FOS (Fos proto-oncogene, AP-1 transcription factor subunit)
- KCNE1 (potassium voltage-gated channel subfamily E regulatory subunit 1)
- KCNH2 (potassium voltage-gated channel subfamily H member 2)
- KCNJ5 (potassium inwardly rectifying channel subfamily J member 5)
- KCNQ1 (potassium voltage-gated channel subfamily Q member 1)
- MECP2 (methyl-CpG binding protein 2)
- PPARG (peroxisome proliferator activated receptor gamma)
- SCN4B (sodium voltage-gated channel beta subunit 4)
- SCN5A (sodium voltage-gated channel alpha subunit 5)
- SCN10A (sodium voltage-gated channel alpha subunit 10)
- SNTA1 (syntrophin alpha 1)
- NOS1AP (nitric oxide synthase 1 adaptor protein)
- KCNE2 (potassium voltage-gated channel subfamily E regulatory subunit 2)
- AKAP9 (A-kinase anchoring protein 9)
- TRDN (triadin)
- AGPAT2 (1-acylglycerol-3-phosphate O-acyltransferase 2)
- BSCL2 (BSCL2 lipid droplet biogenesis associated, seipin)
- TNNI3K (TNNI3 interacting kinase)
- TANGO2 (transport and golgi organization 2 homolog)
- CAVIN1 (caveolae associated protein 1)
